Set: NCI-H1299
Species: Homo sapiens
Database: Harmonizome dataset COSMIC Cell Line Gene CNV Profiles
Set type: cell line
Association: gene-cell line associations by copy number variation of gene across cell lines
Measurement: copy number variation by microarray

High copy number (581):
SMIM11, KCNE2, KCNE1, GPR4, FOSB, ERCC2, ERCC1, MIR642B, RCAN1, EXOC3L2, CLASRP, QPCTL, RTN2, MIR642A, MIR330, BLOC1S3, KLC3, POLR1G, VASP, CKM, PPM1N, MARK4, SNRPD2, GEMIN7, CEACAM1,
CXCL17, PPP1R37, NKPD1, TRAPPC6A, EML2, FBXO46, OPA3, GIPR, PPP1R13L, ZNF296, DMAC2, IRGC, RPS19, DMPK, ZNF234, PVR, IGSF23, CBLC, IRGQ, ZNF230, TMEM91, RABAC1, KCNN4, TGFB1, POU2F2,
APOC1, ZNF428, APOC2, CEACAM3, TEX101, SMG9, HNRNPUL1, LOC100379224, MIR4323, LOC100505622, APOC1P1, DMRTC2, CCDC97, DMWD, GRIK5, ZNF576, ZNF575, CEACAM20, CEACAM21, CEACAM22P, EXOSC5, CYP2F1, PRG1, SRRM5, ZNF155,
PINLYP, B3GNT8, AXL, CYP2S1, CD79A, BCKDHA, PHLDB3, CEACAM19, ATP1A3, CD177, ZNF574, CEACAM16, ZNF225, ZNF227, CEACAM8, RSPH6A, ARHGEF1, CADM4, PSG8, LYPD3, BCAM, XRCC1, BCL3, SIX5, B9D2,
LYPD4, ZNF223, PLAUR, MIR4531, CYP2A13, CLPTM1, CEACAM7, APOC4-APOC2, CEACAM4, CEACAM5, ZNF226, ZNF284, LOC388553, CEACAM6, ETHE1, RELB, ZNF222, ZNF221, ZNF224, CYP2B6, APOE, ZNF233, CYP2G1P, TOMM40, NECTIN2,
YAF2, ZNF180, RAB4B-EGLN2, ZNF285, ENDOU, ZNF229, ACTMAP, MIA-RAB4B, EGLN2, OVOL3, MIA, ZNF235, SNRPA, ITPKC, NUMBL, CYP2A7, COQ8B, RAB4B, POLR2I, TBCB, MIR4698, APLP1, HCST, UPK1A, RAPGEF3,
SDHAF1, ALKBH6, KIRREL2, TYROBP, UPK1A-AS1, ZNF565, CYP7B1, HSPB6, U2AF1L4, ZCRB1, ETV2, IGFLR1, DNAJC5B, CLIP3, ARMC1, BHLHE22, KRTDAP, NPHS1, PRODH2, LINC00251, PSENEN, SLC48A1, HAUS5, PDE7A, WDR62,
PCED1B-AS1, KMT2B, LIN37, ZNF146, ARHGAP33, LRFN3, RBM42, VDR, PPHLN1, TRIM55, NFKBID, SYNE4, THAP8, PRICKLE1, LOC401463, CRH, COX6B1, MTFR1, LOC100134317, HDAC7, ZBTB32, ZNF570, PPP1R42, MIR5196, C8orf44,
USF2, VXN, FAM187B, ZFP82, ZNF571, CA8, SNORD87, LOC100128682, GAPDHS, MAG, ZNF566, CD22, RPAP3, RAB2A, SGK3, TMEM147, MYBL1, LOC100506469, LTBP4, ADHFE1, FFAR2, ZNF569, LOC728752, FXYD7, FXYD5,
ZNF793, PTTG3P, FXYD3, ZNF571-AS1, C8orf44-SGK3, FXYD1, SHKBP1, ZNF260, HPN-AS1, FFAR1, HAMP, CSPP1, SCN1B, LINC00293, ZFP14, VCPIP1, TCF24, DMKN, SBSN, MIR124-2, COPS5, MCMDC2, LSR, YTHDF3, LGI4,
ZNF527, GRAMD1A, ARFGEF1, LINC00665, RRS1, SNHG6, ATP4A, HPN, PREX2, LOC644189, ZNF540, SPRED3, GPI, RHPN2, LRP3, ZNF792, YIF1B, PSMD8, RASGRP4, C19orf33, LOC100505718, TTPA, KCNK6, LSM14A, TSLIG3C,
GGH, PPP1R14A, GGN, FAAP24, SPINT2, SLC7A10, ZFP30, LOC286189, GPATCH1, PDCD2L, DPF1, NKAIN3, CATSPERG, WDR88, GARRE1, ACTN4, ZNF302, LOC400685, CEP89, RYR1, CHST8, CAPN12, IFNL3, KCTD15, IFNL4,
UBA2, LINC00904, SCGB2B2, WTIP, ZNF599, ZNF181, ACP7, C8orf34, SCGB1B2P, IFNL2, MAP4K1, ZNF30, LGALS7, SCGB2B3P, NCCRP1, SYCN, SPTBN4, PAK4, PRDM14, EIF3K, LOC100130298, CEBPG, SIRT2, HNRNPL, BLVRB,
RINL, FBXO17, NFKBIB, LOC400684, CLVS1, SULF1, DPY19L3, CEBPA-DT, PEPD, SLC7A9, SLCO5A1, ZNF781, PDCD5, CEBPA, ANKRD27, TDRD12, FBXO27, SARS2, ECH1, RGS9BP, MRPS12, ZNF507, PLD3, MIR4470, ELOC,
LY96, MIR641, PRX, TMEM70, TRAM1, C19orf47, LACTB2, ASPH, NCOA2, HIPK4, XKR9, LOC286190, UBE2W, SERTAD3, SERTAD1, NUDT19, EYA1, RDH10, LOC392232, PI15, CPNE3, UQCRFS1, IFNL1, AKT2, STAU2-AS1,
MAP3K10, TRPA1, RPL7, SBSPON, TTC9B, STAU2, MSC, CCNP, TERF1, LRFN1, ZNF780A, ZFHX4, LOC100130301, SLC7A13, ZNF780B, ATP6V0D2, ZFHX4-AS1, REXO1L2P, PSKH2, PEX2, LINC03103, MIR5681B, MIR5681A, CNGB3, RMDN1,
GDAP1, MIR2052, HNF4G, WWP1, GMFG, FLJ39080, KCNB2, JPH1, PLEKHG2, SELENOV, RPS16, PAF1, EID2, SUPT5H, EID2B, LEUTX, TIMM50, FCGBP, ZNF546, PSMC4, DLL3, ZFP36, MIR4530, TSHZ3, DCAF4L2,
MED29, FBL, SAMD4B, DYRK1B, LGALS13, LOC100129935, CLC, LGALS16, ZNF536, LGALS17A, LGALS14, PLEKHF1, CHMP4C, SLC10A5, SNX16, ZFAND1, PKIA, LOC101241902, POP4, IMPA1, ZC2HC1A, CNBD1, IL7, STMN2, FABP9,
FABP12, HEY1, C19orf12, MRPS28, PMP2, FABP4, FABP5, PAG1, MIR5708, ZBTB10, TPD52, VSTM2B, LOC284395, URI1, CCNE1, ZNF704, PSG4, KCTD8, GUF1, GNPDA2, YIPF7, MEGF8, PRR19, CPNE8, ALG10B,
TMEM145, PAFAH1B3, LIPE, CNFN, CIC, PSG6, PSG9, ZNF45, ERF, LIPE-AS1, GSK3A, ZNF526, LYPD5, LOC100505715, ZNF404, DEDD2, ZNF283, FFAR3, PSG11, PSG5, PSG3, PSG10P, PSG1, PSG7, KIF21A,
PSG2, CYP2A6, ADAMTS20, GXYLT1, COX7A1, CAPNS1, ZNF829, ZNF585B, ZNF585A, ZNF345, RNY5, REDIC1, ZNF383, PUS7L, IRAK4, ZNF790, ABCD2, TWF1, PLEKHA8P1, AMIGO2, ZNF790-AS1, ZNF850, PCED1B, LOC284412, ANO6,
ARID2, SLC38A2, ZNF420, LINC00938, ZNF568, DBX2, SCAF11, SLC38A1, RACGAP1P1, SLC2A13, PDZRN4, ZNF567, CPA6, ZNF875, ZNF382, SLC38A4, ZNF461, ZNF529, TMEM117, LRRK2, SDCBP, NSMAF, TOX, FAM110B, NELL2,
CNTN1, LGALS4, CYP7A1, LGALS7B, UBXN2B, MUC19, ZNF573, SIPA1L3, WDR87, LOC644554, CHD7, ZNF607, LOC100631378, CA3, E2F5, RBIS, LOC100132891, CRISPLD1, CA2, CA1, MMP16, LRRCC1, CA13, SNORA51, RALYL,
IGHG1, IGHE, IGHD, ADAM6, FAM30A, LINC00226

Low copy number (76):
MESD, USP53, MIR4514, MAD2L1, PRDM5, NDNF, METTL14, MYOZ2, PDE5A, SYNPO2, SEC24D, ARLN, QRFPR, CEP170P1, FABP2, TNIP3, TLNRD1, LOC645513, SAGE1, SIK1, LINC00319, LINC00313, CT45A5, CT45A6, MIR1305,
MGC45800, TENM3, LOC728323, ABCA13, TNS3, PKD1L1, UPP1, C7orf57, HUS1, SUN3, LINC02902, PKD1L1-AS1, LINC00525, GPC6-AS2, CFAP70, REEP3, ANXA7, PLCL2, MIR3714, CHL1, TMEM41B, DENND5A, SMYD3, CNTN4-AS2, MIR1281,
HSF2BP, EP300, TRNT1, LRRN1, CRBN, GPC6, CNTN6, ARL8B, EDEM1, RASAL2, BHLHE40-AS1, BHLHE40, CNTN4, IL5RA, EGOT, SUMF1, ITPR1, NEGR1-IT1, LOC100289650, LRP1B, TP53, PDE4D, SPATA31A6, DIAPH2, CNTNAP3B,
LOC284344
